# Wrd-protein phosophatase 2a complex (WRD-PP2A)

Organism: Drosophila melanogaster
Source: FlyBase gene groups

Members (3):
- mts (microtubule star)
- Pp2A-29B (Protein phosphatase 2A at 29B)
- wrd (well-rounded)

Identifier: FBgg0000899
Parent terms: subgroup of Protein phosophatase 2a complexes (PP2A)
